Organism: Homo sapiens
Source: ChEA3 tissue library, cervix
Content: genes co-expressed with the factor in samples of this tissue

Co-expressed genes (300):
SDAD1P1, OR7E37P, PUS10, NBPF25P, MT1B, RP11-851M3.1, HLA-DPA2, RP11-461G12.2, ZNF663P, PHF11, GPATCH11, IZUMO1, ADAP1, ZFAND2A, RP11-400K9.1, MRPL49P1, RPL21P43, RP1-95L4.3, RP11-876N24.1, RPS3AP54, RP4-785G19.2, AC111155.1, FDCSP, CICP19, AC006994.1,
RP11-40H20.5, SETP8, RPS26P28, SRSF10P1, CIR1P1, NPM1P52, UBTFL8, RPL7P45, RP11-293D9.2, ADAM30, RP3-468K18.5, RP11-640M9.4, MMP8, SNRPEP6, RPL7P8, UCP1, CTA-215D11.4, RPL23AP70, RP4-792G4.3, SOWAHA, PBOV1, RP11-214N15.5, NIFKP6, MTATP8P2, CTC-338M12.13,
AC006994.3, RPL23P10, PDC, RPS19P3, ILDR2, AC007229.3, RP11-681N23.1, RP11-488L18.1, SAMM50P1, CTD-2349P21.1, MTCO1P53, EEF1DP1, RP5-1118D24.2, RP11-473O4.1, RP11-529H22.1, RP11-144L1.8, RP11-667K14.8, RNF183, NPM1P5, RP11-15E18.5, RP11-713H12.2, YWHAZP4, NPM1P14, STK33P1, RP11-819M15.2,
TNFRSF13B, HMGB1P20, GRM6, RPL23AP43, EIF2S2P5, RPL21P28, ANKRD34B, EIF2S2P3, MTCO3P5, RPS4XP7, SETP10, KRR1P1, RAB6D, RP11-608O8.2, CHIT1, SFR1, MT1G, CTD-2666L21.2, TUT7, RP11-75L1.2, GRM1, RPL12P21, RP11-248E9.7, GOLGA6L7, RP4-591B8.2,
SIGLEC5, JMJD1C, ZNF582, RPS4XP20, BNIP3P28, IL2RG, TTC32, ZBTB43, SINHCAFP2, ZFP91-CNTF, MTATP6P2, MYRIP, AC105339.1, CTB-50E14.5, ZNF599, AC243756.1, RIT1, DDX43, UNC45B, UBBP1, MTRNR2L3, RP11-190C22.1, NRG3, ZPLD1, FOLH1,
TXNP3, RP11-432F4.2, RP11-435I10.4, TEX14, FUT9, RP11-630I5.1, RP11-346I3.2, ADAMTSL2, DNAJC5B, AIM2, NHLH2, ZNF433, OSER1, RPS3AP22, PGF, FUT2BP, RPL10P1, RPL23AP58, ZNF681, TBC1D7, SPINK1, GAL3ST1, TMEM74B, RP3-347M6.1, ELOC,
MTND2P12, FCRL2, RASGEF1B, RGS13, FXN, RP11-317B17.3, KLRG1, ETFBKMT, GCKR, FGR, PHACTR3, FBXW7, OR7E94P, TMPRSS12, SLIT1, IRGM, RNF141, UBBP4, METTL25, TLCD3B, M1AP, RP11-402K9.1, TPMTP1, HSPH1, RETN,
TSGA10, COL6A4P1, TG, IGHVII-44-3, RP11-436J20.1, RPL23AP65, MT1H, MMP10, RP11-383F6.1, ALAS1, ING3, FAM133CP, TEC, RP11-196G11.1, RP11-705C15.2, FCRL1, GABARAPL2, CNOT2, RPS11P5, HMGB1P13, LRFN3, KCNJ5, RP11-139K1.2, EIF1AXP1, DKK2,
CACYBPP2, SNX10, LDHAL6A, RP11-597G23.1, CIMAP1C, BMP3, CTB-167G5.6, PRR23C, ZNF267, IL20, DEFA1, RP11-382D8.5, LRRC28, HSP90AA2P, FCGR1BP, ZBTB18, CTB-134H23.2, RP11-106M7.4, RP11-310N16.1, TMEM50B, DGKB, PLA1A, RPL35AP33, RP11-561B11.2, ATF7IP2,
ZNF701, BID, ZBTB21, ST3GAL6, EDA, PIK3CG, LIX1, ULBP2, TFEC, HPSE, TNFSF14, LRIF1, FCER1G, SLC25A21, SLC25A53, TXN, PIH1D2, AFTPH, TMEM126A, MT1A, FAM9C, RP11-1348G14.1, AC012065.5, RPS4XP22, RP11-44F14.1,
TMEM51, CLEC2D, ENPP6, RP11-889L3.1, RP11-163G10.2, RPL21P126, DNAAF6, RP11-543P15.1, RPS4XP6, TAOK3, FTH1P10, RP11-133K1.1, AC009950.1, TRIM36, SNAPC1, RAB8B, MRPL18, FTH1P4, TANK, RP11-259P15.1, AC009245.3, ULBP1, RBM22P2, CLEC2B, RPS12P28,
SPAG9, PNPLA8, CDHR4, OR7D2, EFCAB12, KLRB1, PABPC3, SLC22A1, MDS2, RGCC, DOCK8-AS1, F5, CYP4F62P, ANKRD55, EGFEM1P, AC016739.2, PWWP2A, FBXO33, CTD-2542C24.2, MTND4P35, RP11-10G12.1, FEM1C, ARFGAP3, CRHR2, SLAMF7

Transcription factor: ZNF165 (zinc finger protein 165)
